Gene set: pcn-1
Organism: Caenorhabditis elegans
Source: WormEnrichr library PPI Hubs BioGRID 2018
Set type: interaction partners of the named gene

Genes (9):
- kin-20 (Casein kinase I isoform delta)
- mrt-2 (Cell cycle checkpoint protein RAD1 homolog mrt-2)
- set-1 (Histone-lysine N-methyltransferase set-1;SET domain-containing protein)
- col-146 (Nematode cuticle collagen N-terminal domain-containing protein)
- cbp-2 (histone acetyltransferase)
- mel-32 (Serine hydroxymethyltransferase)
- rfc-1 (Replication factor C subunit 1)
- pho-11 (Putative acid phosphatase 11)
- pcn-1 (Proliferating cell nuclear antigen)
